Disease: acute monocytic leukemia
Species: Rattus norvegicus
Database: Alliance of Genome Resources disease annotations
Description: A monocytic leukemia where the majority of monocytic cells are promonocytes.
Identifier: DOID:8864
Synonyms: acute monoblastic leukemia; acute monoblastic leukemia and acute monocytic leukemia; acute monoblastic leukemias; acute monocytic leukaemia; acute monocytic leukaemia without mention of remission; acute monocytic leukemia, FAB M5
Parent terms: is a monocytic leukemia; is a acute myeloid leukemia
Evidence codes: IEA electronic annotation

Associated genes (1):
- Mllt10 (MLLT10, histone lysine methyltransferase DOT1L cofactor): implicated via orthology, IEA based on MLLT10 (Hsa)
